Organism: Bos taurus
Source: Gene Ontology annotations
Aspect: biological process
Evidence codes: IBA biological aspect of ancestor; IEA electronic annotation; ISS sequence or structural similarity

Genes annotated directly (7):
- FHIP1B (FHF complex subunit HOOK interacting protein 1B): involved in, ISS; IBA
- HOOK3 (hook microtubule tethering protein 3): involved in, ISS
- MTM1 (myotubularin 1): involved in, ISS
- RAB7A (RAB7A, member RAS oncogene family): involved in, IBA
- RAB7B (RAB7B, member RAS oncogene family): involved in, IBA
- VAMP7 (vesicle associated membrane protein 7): involved in, IBA; ISS PMID:10888671
- VIPAS39 (VPS33B interacting protein, apical-basolateral polarity regulator, spe-39 homolog): involved in, ISS

Genes annotated directly: involved in, IEA (16):
AKTIP BECN2 DENND3 DTX3L EPG5 HOOK1 HOOK2 KIF13A MGRN1 RHOB RILP SNX16 TGFBRAP1 VPS16 VPS33A VPS41

Further genes annotated to more specific terms (10):
AP3D1 ARL8B CHMP3 LYST MVB12A RUFY4 TPCN2 UBXN6 VCP VPS4B

GO term: endosome to lysosome transport
The directed movement of substances from endosomes to lysosomes.
Identifier: GO:0008333
Parent terms: is a lysosomal transport; is a vesicle-mediated transport
Child terms with annotated genes: endosome to lysosome transport via multivesicular body sorting pathway (7); endosome to lysosome transport of low-density lipoprotein particle (2); neurotransmitter receptor transport, postsynaptic endosome to lysosome (1)
